Organism: Arabidopsis thaliana
Source: Gene Ontology annotations
Aspect: biological process
Evidence codes: IBA biological aspect of ancestor; IMP mutant phenotype

Genes annotated directly (6):
- ABP1 (endoplasmic reticulum auxin binding protein 1): acts upstream of or within, IMP PMID:18952781 | involved in, IBA
- CCS52A2 (cell cycle switch protein 52 A2): acts upstream of or within, IMP PMID:18787127
- CR4 (crinkly4): acts upstream of or within, IMP PMID:25315606
- DEK1 (calpain-type cysteine protease family): acts upstream of or within, IMP PMID:25315606 | involved in, IMP PMID:23095885
- ICK3 (Cyclin-dependent kinase inhibitor family protein): involved in, IMP PMID:23426196
- LGO (LOSS OF GIANT CELLS FROM ORGANS): acts upstream of or within, IMP PMID:20485493

GO term: positive regulation of DNA endoreduplication
Any process that activates or increases the frequency, rate or extent of DNA endoreduplication.
Identifier: GO:0032877
Synonyms: positive regulation of DNA endoreplication; positive regulation of DNA re-duplication; up regulation of DNA endoreduplication; up-regulation of DNA endoreduplication; upregulation of DNA endoreduplication
Parent terms: is a regulation of DNA endoreduplication; is a positive regulation of cell cycle process; is a positive regulation of DNA-templated DNA replication
Regulates: positively regulates DNA endoreduplication
